Organism: Rattus norvegicus
Source: Gene Ontology annotations
Aspect: biological process
Evidence codes: IMP mutant phenotype; ISO sequence orthology; ISS sequence or structural similarity

Genes annotated directly (5):
- Ccn2 (cellular communication network factor 2): involved in, IMP PMID:18613219
- Tmem38b (transmembrane protein 38B): acts upstream of or within, ISO
- Zfp469 (zinc finger protein 469): acts upstream of or within, ISO
- Creb3l1 (cAMP responsive element binding protein 3-like 1): involved in, ISS; ISO
- Eng (endoglin): involved in, IMP PMID:15539634

Further genes annotated to more specific terms (1):
- Prickle1 (prickle planar cell polarity protein 1)

GO term: extracellular matrix constituent secretion
The controlled release of molecules that form the extracellular matrix, including carbohydrates and glycoproteins by a cell.
Identifier: GO:0070278
Synonyms: ECM constituent secretion; ECM secretion
Parent terms: is a secretion by cell; part of extracellular matrix organization
Child terms with annotated genes: basement membrane constituent secretion (1)
